# septin ring assembly

Organism: Bos taurus
Source: Gene Ontology annotations
Aspect: biological process
Evidence codes: IEA electronic annotation

The aggregation, arrangement and bonding together of septins and associated proteins to form an organized structure resembling a ring at the cell cortex.

Genes annotated directly (1):
- SEPTIN12 (septin 12): involved in, IEA

Identifier: GO:0000921
Parent terms: is a septin ring organization; is a protein-containing complex assembly; is a membraneless organelle assembly
